Organism: Canis lupus familiaris
Source: Gene Ontology annotations
Aspect: cellular component
Evidence codes: IBA biological aspect of ancestor; IEA electronic annotation

Genes annotated directly (2):
- CDC45 (cell division cycle 45): part of, IBA; IEA
- ORC3 (origin recognition complex subunit 3): part of, IBA; IEA

Further genes annotated to more specific terms (10):
- A0A8I3S3G2
- GINS1 (GINS complex subunit 1)
- MCM7 (minichromosome maintenance complex component 7)
- SLC5A8 (solute carrier family 5 member 8)
- GINS2 (GINS complex subunit 2)
- GINS4 (GINS complex subunit 4)
- GINS3 (GINS complex subunit 3)
- MCM2 (minichromosome maintenance complex component 2)
- MCM6 (minichromosome maintenance complex component 6)
- MCM3 (minichromosome maintenance complex component 3)

GO term: DNA replication preinitiation complex
A protein-DNA complex assembled at eukaryotic DNA replication origins immediately prior to the initiation of DNA replication. The preinitiation complex is formed by the assembly of additional proteins onto an existing prereplicative complex. In budding yeast, the additional proteins might include Cdc45p, Sld2p, Sld3p, Dpb11p, DNA polymerases, and others; in fission yeast the GINS complex is present.
Identifier: GO:0031261
Synonyms: pre-IC
Parent terms: is a protein-DNA complex; is a nuclear protein-containing complex; part of nucleoplasm
Child terms with annotated genes: GINS complex (6); CMG complex (10)
